# Lower Extremity Deformities, Congenital

Organism: Homo sapiens
Source: Rat Genome Database disease ontology annotations
Further genes annotated only to more specific terms: 395
Evidence codes: EXP inferred from experiment

Congenital structural abnormalities of the LOWER EXTREMITY.

Genes annotated directly (2):
- HOXD10 (homeobox D10): EXP from CTD PMID:9409668
- PCSK5 (proprotein convertase subtilisin/kexin type 5): EXP from CTD PMID:18519639

Identifier: DOID:9007794
Synonyms: Lower Limb Deformities, Congenital
Parent terms: is a Congenital Limb Deformities
Child terms with annotated genes: popliteal pterygium syndrome (3); Holt-Oram syndrome (3); Keipert syndrome (1); Congenital Foot Deformities (390); Osteofibrous Dysplasia (1)
